Organism: Homo sapiens
Source: GeneSigDB
Tissue: Stem Cell
Study organism: Human
Platform: OPERON_HUMANv2
Source paper: PMID 15070671, Table41

Genes (28):
AC104304.1, CACHD1, CCNB1, CCNC, CRABP1, CYP26A1, DTL, ELOVL6, FABP5, GNL3, HDAC2, HSPA4, IFITM1, JADE1, KPNA2, LEFTY1, MGST1, NANOG, NASP, PSMA3, PTTG1, RPL17, SACK1D, SEMA6A, SFRP2,
SLC16A1, TNNT1, ZNF257

Signature: StemCell_Bhattacharya04_28genes
Table 4. Analysis of 28 common genes overexpressed in pooled huES cell lines compared with EB by EST enumeration EST enumeration was done as described in R.B. et al (unpublished data  August 2003). Columns ES and EB indicate the number of ESTs found for a particular gene. The Fisher exact test (P ? .05 was used to determine whether the difference in EST number is likely to reflect a real difference in expression levels. OE indicates a gene overexpressed in the ES cells. For lower copy number (5 ESTs and below in ES and 0 in EB  or less than 7 ESTs in ES and 1 in EB) the test cannot determine significance  even though the differences might be real. The signal of all genes was ? 3-fold higher compared with huURNA in microarray experiments. * Genes significantly overexpressing ES compared with EB.
